Compound: PD228008
Species: Homo sapiens
Database: Probes & Drugs

Targets (10):
- BLM (BLM RecQ like helicase): biochemical pActivity 4.75
- KMT2A (lysine methyltransferase 2A): biochemical pActivity 4.65
- MEN1 (menin 1): biochemical pActivity 4.65
- MEX-5: biochemical pActivity 4.82
- NSD2 (nuclear receptor binding SET domain protein 2): biochemical pActivity 4.95
- PHKA2 (phosphorylase kinase regulatory subunit alpha 2): biochemical pActivity 4.55
- POLB (DNA polymerase beta): biochemical pActivity 4.9
- POS-1: biochemical pActivity 4.89
- RORC (RAR related orphan receptor C): biochemical pActivity 5.05
- SBMC: biochemical pActivity 4.7
